Organism: Mus musculus
Source: Gene Ontology annotations
Aspect: biological process
Evidence codes: IMP mutant phenotype; ISO sequence orthology

Genes annotated directly (4):
- Kalrn (kalirin, RhoGEF kinase): acts upstream of or within, IMP (occurs in pituitary gland cell) PMID:23116210
- Sirt1 (sirtuin 1): involved in, ISO
- Ptpn11 (protein tyrosine phosphatase, non-receptor type 11): acts upstream of or within, IMP PMID:15520383
- Madd (MAP-kinase activating death domain): involved in, ISO

GO term: negative regulation of growth hormone secretion
Any process that decreases or stops the frequency, rate or extent of the regulated release of growth hormone from a cell.
Identifier: GO:0060125
Parent terms: is a regulation of growth hormone secretion; is a negative regulation of peptide hormone secretion
Regulates: negatively regulates growth hormone secretion
